GO term: positive regulation of dense core granule transport
Species: Caenorhabditis elegans
Database: Gene Ontology annotations
Description: Any process that activates or increases the frequency, rate or extent of dense core granule transport.
Identifier: GO:1904811
Synonyms: positive regulation of dense core vesicle transport; up regulation of dense core granule transport; up regulation of dense core vesicle transport; up-regulation of dense core granule transport; up-regulation of dense core vesicle transport; upregulation of dense core granule transport
Parent terms: is a positive regulation of intracellular transport; is a regulation of dense core granule transport
Regulates: positively regulates dense core granule transport
Child terms with annotated genes: positive regulation of anterograde dense core granule transport (1)
Aspect: biological process
Evidence codes: IGI genetic interaction; IMP mutant phenotype

Genes annotated directly (8):
- vps-50 (Vps54_N domain-containing protein): involved in, IGI with eipr-1 (occurs in dorsal nerve cord; occurs in motor neuron; has input nlp-21) PMID:27191843; IMP (occurs in dorsal nerve cord; occurs in motor neuron; has input ida-1; occurs in dorsal nerve cord; occurs in motor neuron) PMID:27191843
- vps-51 (Vacuolar protein sorting-associated protein 51 homolog): involved in, IMP (occurs in dorsal nerve cord; occurs in motor neuron; has input nlp-21) PMID:27191843
- cdk-5 (Cyclin-dependent-like kinase 5): involved in, IMP (occurs in DB neuron; occurs in axon) PMID:22699897
- eipr-1 (EARP-interacting protein 1): involved in, IGI with UniProtKB:I7FN62, vps-50, rund-1 (occurs in dorsal nerve cord; occurs in motor neuron; has input nlp-21; occurs in cholinergic neuron; occurs in head neuron) PMID:27191843; IMP (occurs in dorsal nerve cord; occurs in motor neuron; has input nlp-21; occurs in dorsal nerve cord; occurs in motor neuron) PMID:27191843
- dhc-1 (Dynein heavy chain, cytoplasmic): involved in, IMP (occurs in DB neuron; occurs in axon) PMID:22699897
- vps-52 (Vacuolar protein sorting-associated protein 52 homolog): involved in, IMP (occurs in dorsal nerve cord; occurs in motor neuron; has input nlp-21; occurs in dorsal nerve cord; occurs in motor neuron) PMID:27191843
- rund-1 (RUN domain-containing protein): involved in, IGI with eipr-1 (occurs in dorsal nerve cord; occurs in motor neuron; has input nlp-21) PMID:27191843; IMP (occurs in dorsal nerve cord; occurs in motor neuron) PMID:27191843
- vps-53 (Vacuolar protein sorting-associated protein 53 homolog): involved in, IGI with UniProtKB:I7FN62 (occurs in dorsal nerve cord; occurs in motor neuron; has input flp-3) PMID:27191843; IMP (occurs in dorsal nerve cord; occurs in motor neuron; has input flp-3) PMID:27191843

Further genes annotated to more specific terms (1):
unc-104
